Organism: Rattus norvegicus
Source: miEAA, miRBase Seed family mature

microRNAs (3):
rno-miR-196a-5p, rno-miR-196b-5p, rno-miR-196c-5p

microRNA set: AGGUAGU
